MP:0005632 decreased circulating aspartate transaminase level
Mus musculus, Enrichr library MGI Mammalian Phenotype 2017

Set type: genes associated with a phenotype

Genes (32):
- Lrig1 (leucine-rich repeats and immunoglobulin-like domains 1)
- Asl (argininosuccinate lyase)
- Amfr (autocrine motility factor receptor)
- St18 (suppression of tumorigenicity 18)
- Polb (polymerase (DNA directed), beta)
- Trmt10a (tRNA methyltransferase 10A)
- Pik3c3 (phosphatidylinositol 3-kinase catalytic subunit type 3)
- Dbn1 (drebrin 1)
- Ide (insulin degrading enzyme)
- Nf1 (neurofibromin 1)
- Zkscan14 (zinc finger with KRAB and SCAN domains 14)
- Tmem114 (transmembrane protein 114)
- G0s2 (G0/G1 switch gene 2)
- Agpat3 (1-acylglycerol-3-phosphate O-acyltransferase 3)
- Ctso (cathepsin O)
- Kif21b (kinesin family member 21B)
- Rasal3 (RAS protein activator like 3)
- Acaa1a (acetyl-Coenzyme A acyltransferase 1A)
- Ufl1 (UFM1 specific ligase 1)
- Fkbp9 (FK506 binding protein 9)
- Nr2c2 (nuclear receptor subfamily 2, group C, member 2)
- Anapc4 (anaphase promoting complex subunit 4)
- Myd88 (myeloid differentiation primary response gene 88)
- Slc25a21 (solute carrier family 25 (mitochondrial oxodicarboxylate carrier), member 21)
- Trim27 (tripartite motif-containing 27)
- Fto (FTO alpha-ketoglutarate dependent dioxygenase)
- Pex3 (peroxisomal biogenesis factor 3)
- Ltbp1 (latent transforming growth factor beta binding protein 1)
- Kazn (kazrin, periplakin interacting protein)
- Eif4e3 (eukaryotic translation initiation factor 4E member 3)
- Cog2 (component of oligomeric golgi complex 2)
- Nos2 (nitric oxide synthase 2, inducible)
